Gene list: Fragile X Syndrome
Species: Homo sapiens
Database: Harmonizome dataset HuGE Navigator Gene-Phenotype Associations
Description: A neurodegenerative disease that is characterized by moderate to severe mental retardation, macroorchidism, and distinct facial features, including long face, large ears, and prominent jaw, and has_material_basis_in a loss of FMR1 function. (Human Disease Ontology, DOID_14261)
Set type: phenotype
Association: gene-phenotype associations by automated GWAS curation
Measurement: genetic association by text-mining

Genes (17):
INHA, AR, FMR1, AFF2, DMPK, GDI1, SLC6A4, HTT, ATN1, MAOA, ATXN3, HOXA1, MECP2, ATXN1, BDNF, FXN, APOE
